Organism: Xenopus tropicalis
Source: Alliance of Genome Resources disease annotations
Evidence codes: IEA electronic annotation

Associated genes (5):
- LOC100485927 (toll-like receptor 2 type-2): marker via orthology, IEA based on TLR2 (Hsa)
- pla2g2d (phospholipase A2 group IID): implicated via orthology, IEA based on PLA2G2A (Hsa)
- ptger2 (prostaglandin E receptor 2): marker via orthology, IEA based on Ptger2 (Rno)
- tlr2 (toll like receptor 2): marker via orthology, IEA based on TLR2 (Hsa)
- tp63 (tumor protein p63): implicated via orthology, IEA based on Trp63 (Mmu)

Further genes annotated to more specific terms (1):
- rfc1 (replication factor C subunit 1)

Disease: gastroesophageal reflux disease
Retrograde flow of gastric juice (GASTRIC ACID) and/or duodenal contents (BILE ACIDS; PANCREATIC JUICE) into the distal ESOPHAGUS, commonly due to incompetence of the LOWER ESOPHAGEAL SPHINCTER.
Identifier: DOID:8534
Synonyms: acid reflux; Esophageal Reflux; gastresophageal reflux; Gastric Acid Reflux; Gastric Acid Reflux Disease; Gastro Esophageal Reflux
Parent terms: is a dyskinesia of esophagus
Child terms with annotated genes: cerebellar ataxia, neuropathy, and vestibular areflexia syndrome (1)
